abnormal respiratory system development
Mus musculus (genes given as human orthologs), Harmonizome dataset MPO Gene-Phenotype Associations

aberrant differentiation of pulmonary tissues (Mammalian Phenotype Ontology, MP_0003115)

Link: http://www.informatics.jax.org/searches/Phat.cgi?id=MP:0003115
Set type: phenotype
Association: gene-phenotype associations from phenotyping studies of knockout mice
Measurement: association by various assays depending on phenotype

Genes (131):
- ABCA3 (ATP binding cassette subfamily A member 3)
- ADAM17 (ADAM metallopeptidase domain 17)
- ADRA2B (adrenoceptor alpha 2B)
- ASCL1 (achaete-scute family bHLH transcription factor 1)
- ATMIN (ATM interactor)
- BAG6 (BAG cochaperone 6)
- BCLAF1 (BCL2 associated transcription factor 1)
- BMPER (BMP binding endothelial regulator)
- CBS (cystathionine beta-synthase)
- CBY1 (chibby 1, beta catenin antagonist)
- CCN2 (cellular communication network factor 2)
- CEBPA (CCAAT enhancer binding protein alpha)
- CELSR1 (cadherin EGF LAG seven-pass G-type receptor 1)
- CHD7 (chromodomain helicase DNA binding protein 7)
- CITED2 (Cbp/p300 interacting transactivator with ED-rich tail 2)
- CREB1 (cAMP responsive element binding protein 1)
- CRH (corticotropin releasing hormone)
- CSK (C-terminal Src kinase)
- CUX1 (cut like homeobox 1)
- CYLD (CYLD lysine 63 deubiquitinase)
- CYP1A2 (cytochrome P450 family 1 subfamily A member 2)
- DHCR7 (7-dehydrocholesterol reductase)
- DKK1 (dickkopf Wnt signaling pathway inhibitor 1)
- DLX5 (distal-less homeobox 5)
- DPH1 (diphthamide biosynthesis 1)
- EGFR (epidermal growth factor receptor)
- ELN (elastin)
- EP300 (EP300 lysine acetyltransferase)
- EPAS1 (endothelial PAS domain protein 1)
- ERRFI1 (ERBB receptor feedback inhibitor 1)
- FAM20B (FAM20B glycosaminoglycan xylosylkinase)
- FBLN1 (fibulin 1)
- FBN1 (fibrillin 1)
- FEN1 (flap structure-specific endonuclease 1)
- FGF10 (fibroblast growth factor 10)
- FGF18 (fibroblast growth factor 18)
- FGF9 (fibroblast growth factor 9)
- FGFR2 (fibroblast growth factor receptor 2)
- FGFR3 (fibroblast growth factor receptor 3)
- FOXF1 (forkhead box F1)
- FOXG1 (forkhead box G1)
- FOXM1 (forkhead box M1)
- FOXP2 (forkhead box P2)
- FRAS1 (Fraser extracellular matrix complex subunit 1)
- FSTL1 (follistatin like 1)
- GAK (cyclin G associated kinase)
- GATA4 (GATA binding protein 4)
- GIT1 (GIT ArfGAP 1)
- GLI2 (GLI family zinc finger 2)
- GLI3 (GLI family zinc finger 3)
- HAT1 (histone acetyltransferase 1)
- HBEGF (heparin binding EGF like growth factor)
- HES1 (hes family bHLH transcription factor 1)
- HESX1 (HESX homeobox 1)
- HHEX (hematopoietically expressed homeobox)
- HIF3A (hypoxia inducible factor 3 subunit alpha)
- HIKESHI (heat shock protein nuclear import factor hikeshi)
- HOPX (HOP homeobox)
- HOXA5 (homeobox A5)
- HSD11B1 (hydroxysteroid 11-beta dehydrogenase 1)
- IFT88 (intraflagellar transport 88)
- IGF2R (insulin like growth factor 2 receptor)
- ITGA3 (integrin subunit alpha 3)
- ITGA8 (integrin subunit alpha 8)
- JMJD6 (jumonji domain containing 6, arginine demethylase and lysine hydroxylase)
- LAMC1 (laminin subunit gamma 1)
- LFNG (LFNG O-fucosylpeptide 3-beta-N-acetylglucosaminyltransferase)
- LMNB1 (lamin B1)
- LOX (lysyl oxidase)
- LYST (lysosomal trafficking regulator)
- MAN1A2 (mannosidase alpha class 1A member 2)
- MAPK6 (mitogen-activated protein kinase 6)
- MAPK8IP3 (mitogen-activated protein kinase 8 interacting protein 3)
- MMP14 (matrix metallopeptidase 14)
- MMP2 (matrix metallopeptidase 2)
- MYCN (MYCN proto-oncogene, bHLH transcription factor)
- MYOG (myogenin)
- NABP2 (nucleic acid binding protein 2)
- NEUROD1 (neuronal differentiation 1)
- NFIB (nuclear factor I B)
- NKX2-1 (NK2 homeobox 1)
- NOG (noggin)
- NPAS3 (neuronal PAS domain protein 3)
- NR3C1 (nuclear receptor subfamily 3 group C member 1)
- NUBP1 (NUBP iron-sulfur cluster assembly factor 1, cytosolic)
- OTX2 (orthodenticle homeobox 2)
- PAX6 (paired box 6)
- PDGFA (platelet derived growth factor subunit A)
- PDGFRA (platelet derived growth factor receptor alpha)
- PECAM1 (platelet and endothelial cell adhesion molecule 1)
- PKD2 (polycystin 2, transient receptor potential cation channel)
- PKDCC (protein kinase domain containing, cytoplasmic)
- PTGES3 (prostaglandin E synthase 3)
- PTHLH (parathyroid hormone like hormone)
- PTK2 (protein tyrosine kinase 2)
- PTK7 (protein tyrosine kinase 7 (inactive))
- PYGO2 (pygopus family PHD finger 2)
- RARB (retinoic acid receptor beta)
- RASSF9 (Ras association domain family member 9)
- RC3H1 (ring finger and CCCH-type domains 1)
- RC3H2 (ring finger and CCCH-type domains 2)
- RDH10 (retinol dehydrogenase 10)
- RET (ret proto-oncogene)
- ROBO1 (roundabout guidance receptor 1)
- SAFB (scaffold attachment factor B)
- SAV1 (salvador family WW domain containing protein 1)
- SELENON (selenoprotein N)
- SHH (sonic hedgehog signaling molecule)
- SIX3 (SIX homeobox 3)
- SLC23A2 (solute carrier family 23 member 2)
- STK11 (serine/threonine kinase 11)
- STK36 (serine/threonine kinase 36)
- STK40 (serine/threonine kinase 40)
- SULF2 (sulfatase 2)
- TAB1 (TGF-beta activated kinase 1 (MAP3K7) binding protein 1)
- TCF21 (transcription factor 21)
- TCOF1 (treacle ribosome biogenesis factor 1)
- TGFB3 (transforming growth factor beta 3)
- TIMP3 (TIMP metallopeptidase inhibitor 3)
- TMEM38B (transmembrane protein 38B)
- TMTC3 (transmembrane O-mannosyltransferase targeting cadherins 3)
- TRIP11 (thyroid hormone receptor interactor 11)
- VANGL2 (VANGL planar cell polarity protein 2)
- VEGFA (vascular endothelial growth factor A)
- WNT2 (Wnt family member 2)
- WNT5A (Wnt family member 5A)
- WNT7B (Wnt family member 7B)
- WT1 (WT1 transcription factor)
- WWTR1 (WW domain containing transcription regulator 1)
- ZFPM2 (zinc finger protein, FOG family member 2)
- ZNF148 (zinc finger protein 148)
